Gene list: NCI-H1781
Species: Homo sapiens
Database: Harmonizome dataset Klijn et al., Nat. Biotechnol., 2015 Cell Line Gene Mutation Profiles
Description: disease: adenocarcinoma; bronchoalveolar carcinoma (lung primary) (Cell Line Ontology, CLO_0008018)
Set type: cell line
Association: gene-cell line associations by mutation of gene in cell line
Measurement: single nucleotide polymorphism by microarray

Genes (86):
CYSRT1, MPST, BLTP3B, CYP2B6, ASAP1, AP3B1, TNPO1, FRS3, PSME4, GPAM, MYCBP2, TRAP1, UBOX5, SHMT2, STK4, MCU, CKAP4, STYXL1, NYAP2, ZSWIM4, PARS2, SDAD1, SCAF4, CDC73, RBM14-RBM4,
CDR2, MEX3A, GANC, ALS2CL, SH2B2, IGF2, ATR, GNAO1, WRN, FAM89A, MAN2A2, ZWILCH, CFAP119, LAMC1, VMP1, ECM1, KAT5, ACSL3, ICE1, BLTP2, TRAPPC8, MRFAP1L1, FANCM, TNFAIP3, TP53,
LRSAM1, UBC, BKGD, SETX, QSER1, LARS2, REXO1, TBC1D8, CFAP44, PIKFYVE, CNGB1, SBNO2, RBM15, ZBTB12, MDN1, SEMA3F, VWDE, FMO4, TXNRD3, RBM4, TROAP, NUCB2, FAM135A, ELL3, GMNN,
KIF16B, WDR5, EFEMP2, GPATCH11, FEM1B, RUSF1, GATA2, SOS1, CRYBG2, BACH1, MED13
